Organism: Homo sapiens
Source: Enrichr library lncHUB lncRNA Co-Expression
Set type: genes whose expression correlates most with the named gene across public RNA-seq samples
Resource: https://amp.pharm.mssm.edu/lnchub/

Genes (100):
- ADGRE2 (adhesion G protein-coupled receptor E2)
- ANKRD36 (ankyrin repeat domain 36)
- ANKRD36B (ankyrin repeat domain 36B)
- ARID1B (AT-rich interaction domain 1B)
- ARL17A (ARF like GTPase 17A)
- ARRDC5 (arrestin domain containing 5)
- ATG16L2 (autophagy related 16 like 2)
- ATP8B4 (ATPase phospholipid transporting 8B4 (putative))
- BAHCC1 (BAH domain and coiled-coil containing 1)
- BTBD18 (BTB domain containing 18)
- C11orf21 (chromosome 11 open reading frame 21)
- CARD8 (caspase recruitment domain family member 8)
- CCDC200 (coiled-coil domain containing 200)
- CCDC62 (coiled-coil domain containing 62)
- CD244 (CD244 molecule)
- CD33 (CD33 molecule)
- CD38 (CD38 molecule)
- CD84 (CD84 molecule)
- CD96 (CD96 molecule)
- CDK6 (cyclin dependent kinase 6)
- CHST12 (carbohydrate sulfotransferase 12)
- CNTRL (centriolin)
- CSF3R (colony stimulating factor 3 receptor)
- DENND3 (DENN domain containing 3)
- DOCK2 (dedicator of cytokinesis 2)
- EBLN2 (endogenous Bornavirus like nucleoprotein 2)
- FAM186B (family with sequence similarity 186 member B)
- GAB3 (GRB2 associated binding protein 3)
- GAPT (GRB2 binding adaptor protein, transmembrane)
- GOLGA8H (golgin A8 family member H)
- GOLGA8K (golgin A8 family member K)
- GOLGA8N (golgin A8 family member N)
- GOLGA8O (golgin A8 family member O)
- GOLGA8Q (golgin A8 family member Q)
- GOLGA8R (golgin A8 family member R)
- GOLGA8T (golgin A8 family member T)
- GPR174 (G protein-coupled receptor 174)
- GRIFIN (galectin-related inter-fiber protein)
- HSH2D (hematopoietic SH2 domain containing)
- INPP5D (inositol polyphosphate-5-phosphatase D)
- ITGA4 (integrin subunit alpha 4)
- LINGO3 (leucine rich repeat and Ig domain containing 3)
- LRRC37A (leucine rich repeat containing 37A)
- LYL1 (LYL1 basic helix-loop-helix family member)
- MACROH2A1 (macroH2A.1 histone)
- MIS18BP1 (MIS18 binding protein 1)
- MPHOSPH9 (M-phase phosphoprotein 9)
- MPO (myeloperoxidase)
- NCKAP1L (NCK associated protein 1 like)
- NFE2 (nuclear factor, erythroid 2)
- NKTR (natural killer cell triggering receptor)
- NPIPB5 (nuclear pore complex interacting protein family member B5)
- NPIPB6 (nuclear pore complex interacting protein family member B6)
- NPIPB8 (nuclear pore complex interacting protein family member B8)
- NPIPB9 (nuclear pore complex interacting protein family member B9)
- NUTM2G (NUT family member 2G)
- OGT (O-linked N-acetylglucosamine (GlcNAc) transferase)
- OR13C3 (olfactory receptor family 13 subfamily C member 3)
- OR13C4 (olfactory receptor family 13 subfamily C member 4)
- OR13C9 (olfactory receptor family 13 subfamily C member 9)
- OR13D1 (olfactory receptor family 13 subfamily D member 1)
- OR13F1 (olfactory receptor family 13 subfamily F member 1)
- OR2L5 (olfactory receptor family 2 subfamily L member 5)
- OR52H1 (olfactory receptor family 52 subfamily H member 1)
- P2RY8 (P2Y receptor family member 8)
- PARVG (parvin gamma)
- PEAK3 (PEAK family member 3)
- PIK3R6 (phosphoinositide-3-kinase regulatory subunit 6)
- PIKFYVE (phosphoinositide kinase, FYVE-type zinc finger containing)
- PRAM1 (PML-RARA regulated adaptor molecule 1)
- PRSS57 (serine protease 57)
- RAB37 (RAB37, member RAS oncogene family)
- RAB44 (RAB44, member RAS oncogene family)
- RASGRP2 (RAS guanyl releasing protein 2)
- RFX8 (regulatory factor X8)
- RGS18 (regulator of G protein signaling 18)
- S100Z (S100 calcium binding protein Z)
- SEPTIN6 (septin 6)
- SLC22A16 (solute carrier family 22 member 16)
- SPDYE1 (speedy/RINGO cell cycle regulator family member E1)
- SPDYE17 (speedy/RINGO cell cycle regulator family member E17)
- SPDYE21 (speedy/RINGO cell cycle regulator family member E21)
- SPDYE3 (speedy/RINGO cell cycle regulator family member E3)
- SPDYE5 (speedy/RINGO cell cycle regulator family member E5)
- SPDYE6 (speedy/RINGO cell cycle regulator family member E6)
- SPDYE8 (speedy/RINGO cell cycle regulator family member E8)
- SPDYE9 (speedy/RINGO cell cycle regulator family member E9)
- SPN (sialophorin)
- TAS2R10 (taste 2 receptor member 10)
- TAS2R41 (taste 2 receptor member 41)
- TAS2R43 (taste 2 receptor member 43)
- TEC (tec protein tyrosine kinase)
- TEX52 (testis expressed 52)
- TSPAN32 (tetraspanin 32)
- TSSK4 (testis specific serine kinase 4)
- VSTM1 (V-set and transmembrane domain containing 1)
- ZNF439 (zinc finger protein 439)
- ZNF66 (zinc finger protein 66)
- ZNF70 (zinc finger protein 70)
- ZNF852 (zinc finger protein 852)

Gene set: KCNQ5-AS1
